Organism: Homo sapiens
Source: CellMarker 2.0
Tissue: Synovium
Condition: normal

Marker genes (1):
- CR1 (complement C3b/C4b receptor 1 (Knops blood group)): reported as CD35; experiment (PMID 11934970)

Cell type: Dendritic cell, Synovium
Cell Ontology: CL:0000451
Papers: Dendritic cells in rheumatoid synovial membrane after total removal of the hyaline articular cartilage. Rheumatology (Oxford, England) 2002 (PMID 11934970)
